MYOG (myogenin)
Homo sapiens, ChEA3 tissue library, prostate

Content: genes co-expressed with the factor in samples of this tissue

Co-expressed genes (300):
ASB15, GP5, TEKT3, CAMK2A, B3GAT2, DPP6, RSPH9, RP11-93O17.2, NR1I3, RP11-290O12.1, RPGRIP1, GABBR2, FOXH1, KLLN, PHKG1, TBCAP3, RPL23AP57, DEGS2, BRICD5, RP11-354K4.1, RP11-90O23.1, RP11-734E19.1, RP1-296G17.3, PPM1N, NPM1P4,
RP11-315D16.2, SLC49A3, SRPK2P1, SUN3, AC091492.2, GBP1P1, SPDYE7P, DGCR6, RP11-10G12.2, PTGDR2, CHST5, SIX3, MGC2752, AD000671.6, CTC-484M2.1, HMGN1P14, RMND5B, SLC60A2P1, CTC-479C5.12, SLC25A48, RNASEK-C17orf49, RP11-113I24.1, HMGB1P1, LL0XNC01-131B10.2, MTND4P30,
NENF, RPL21P122, RP11-43P5.1, ZNF257, GS1-309P15.4, GP1BB, MESD, RPL13AP6, FUZ, LSMEM2, KRTAP5-4, RP11-480O10.2, EMILIN3, ANKRD19P, CABP7, ST13P3, RPL5P9, RP11-23E10.4, GRK4, AL354828.1, CHCHD5, DNAJC17, SLC13A1, AC008686.1, DGAT1,
FRG1CP, RP4-785G19.2, DND1, AC111200.2, RP11-130L8.3, ST13P2, YWHAEP1, RP11-24B13.2, FAM133DP, SH2D7, RP11-692M12.5, RP11-345J4.5, DNASE2, RP11-983G14.3, RP5-928E24.4, PTGIR, RP11-48B14.1, CRLF2, RPS8P10, RP11-542C16.2, SHC1P2, DHRS7B, P2RY11, FGF8, METRN,
MXD3, RPL12P27, GPR85, CTD-2090I13.3, RPF2, GINS2, STK16, RPS2P32, THOC2, RP11-36C20.1, RP11-434D2.9, CTC-260F20.3, ZNF414, RP11-628J14.1, RPL12P13, GGTA2P, RPL5P12, CTU1, AIPL1, B3GNT4, LYPD4, EOMES, SLA2, RPL12P12, BCDIN3D,
BRD7P2, POLD4, ALKBH4, PIGM, DLEC1, RPL5P24, CCDC74BP1, PURA, UBE2D4, B3GALT4, SMDT1, NDUFS6, CSTL1, GJD2, CTD-2192J16.22, RPL13AP3, SYT14, PECR, RP11-356M20.2, MIEN1, DALRD3, HDDC2, RAD9A, DBIL5P, GAGE1,
PSMD10P2, FAM221B, PPP1R27, RPL12P42, ECE2, RPL23AP38, RP11-820K3.2, OR8B6P, SNRNP35, ST13P15, FRG1FP, HMGN1P38, COPS6, MMP24, EIF5B, SHCBP1L, FOXP3, CCDC174, GUSBP5, HMGN1P10, HTATSF1P1, CCDC34, SLC39A4, TM7SF2, QTGAL,
MYLK4, ING2, ITFG2, CIMIP2A, MMAB, LY6G5C, SUPT4H1, CCL15, PDE6B, NAP1L6P, ARID3A, RAB13, MIXL1, AC009950.1, MYL10, LIN7B, RPSAP75, TMEM223, GALNT9, RP11-29H23.5, TTC36, JMJD8, HMGB1P5, GAGE12E, FIMP1,
FUT2BP, RP11-701I24.1, PDGFA, AC073055.2, TREX2, CD72, AC129778.2, PPP1R14D, BNIP3P1, RP11-444E17.6, DNAJC30, EIF5AL1, PRRG3, COA8, ARHGAP19-SLIT1, MLIP, C17orf67, CMB9-22P13.1, IFT122, KNOP1P4, RWDD4P2, MRGBP, ZNF526, NQO2, PRR23C,
LRRFIP1P1, MNS1, CENPK, FRG1EP, SLC4A1APP1, POLR1G, SLC7A9, YBX1P1, KCTD19, HS3ST1, HMGN1P37, BAIAP3, TYW2, CWF19L2, TIMM50, RP11-529J17.3, EXOSC9, LIPT2, FIBP, WDR55, TRIML2, GCC1, C5orf63, TMEM239, TRMT2A,
CEP19, EIF2S2P2, TTLL2, ABHD1, RPS26, ZNF771, RP11-234N17.1, ARL14EP, PLEKHA3, HOATZ, ZNF90P3, SRP72P1, GPATCH1, ENOX2, PHACTR1, GEMIN7, C1orf35, SNRNP48, STOML1, GASK1A, PTMAP1, TIMM22, RXFP1, ANKRD16, RPSAP69,
CCDC107, MEA1, ODAPH, ZNF273, ALKBH7, MPV17L2, SIL1, CCNB3P1, RP11-51F16.8, TRAPPC5, MED15P9, ZG16, ANAPC7, GOLGA6L5P, ZNF428, OR7E14P, USP27X, AC004953.1, SLC5A2, MGMT, PRKN, RP11-691N7.6, CTD-2062F14.2, FAM110A, CTC-454I21.3
